ATF6-mediated unfolded protein response
Macaca mulatta, Gene Ontology annotations

The series of molecular signals mediated by the endoplasmic reticulum membrane stress sensor ATF6 (activating transcription factor 6). Begins with activation of ATF6 in response to endoplasmic reticulum (ER) stress, and ends with regulation of a downstream cellular process, e.g. transcription. Under conditions of endoplasmic reticulum stress, ATF6 translocates to the Golgi where it is processed by proteases to release a cytoplasmic domain (ATF6f), which operates as a transcriptional activator of many genes required to restore folding capacity.

Identifier: GO:0036500
Synonyms: activating transcription factor 6 signaling in unfolded protein response; ATF6 branch of UPR; endoplasmic reticulum unfolded protein response; ATF6 signaling; UPR signaling by ATF6 stress sensor
Parent terms: is a ER-nucleus signaling pathway; is a endoplasmic reticulum unfolded protein response
Aspect: biological process
Evidence codes: IEA electronic annotation

Genes annotated directly (3):
- ATF6B (activating transcription factor 6 beta): involved in, IEA
- MANF (mesencephalic astrocyte derived neurotrophic factor): involved in, IEA
- ATF6 (activating transcription factor 6): involved in, IEA
